PMC2945668__F1
Homo sapiens, Harmonizome dataset PFOCR Pathway Figure Associations 2023

TLR7/9 Signaling pathway leading to the production of proinflammatory cytokines and type I IFN (Pathway Figure Optical Character Recognition, )

Study: PMC2945668
Link: https://pfocr.wikipathways.org/figures/PMC2945668__F1.html
Set type: pathway

Genes (8):
- IRAK1 (interleukin 1 receptor associated kinase 1)
- IRAK4 (interleukin 1 receptor associated kinase 4)
- IRF5 (interferon regulatory factor 5)
- IRF7 (interferon regulatory factor 7)
- MYD88 (MYD88 innate immune signal transduction adaptor)
- TLR7 (toll like receptor 7)
- TLR9 (toll like receptor 9)
- TRAF6 (TNF receptor associated factor 6)
